# negative regulation of synaptic transmission, glutamatergic

Organism: Macaca mulatta
Source: Gene Ontology annotations
Aspect: biological process
Evidence codes: IBA biological aspect of ancestor; IEA electronic annotation

Any process that stops, prevents, or reduces the frequency, rate or extent of glutamatergic synaptic transmission, the process of communication from a neuron to another neuron across a synapse using the neurotransmitter glutamate.

Genes annotated directly (5):
- DRD2 (dopamine receptor D2): involved in, IBA
- DRD4 (dopamine receptor D4): involved in, IBA
- MDGA2 (MAM domain containing glycosylphosphatidylinositol anchor 2): involved in, IEA
- DRD3 (dopamine receptor D3): involved in, IBA
- ATAD1 (ATPase family AAA domain containing 1): involved in, IEA

Identifier: GO:0051967
Synonyms: down regulation of synaptic transmission, glutamatergic; down-regulation of synaptic transmission, glutamatergic; downregulation of synaptic transmission, glutamatergic
Parent terms: is a negative regulation of synaptic transmission; is a regulation of synaptic transmission, glutamatergic
Regulates: negatively regulates synaptic transmission, glutamatergic
